microRNA set: MOB3A
Species: Homo sapiens
Database: miEAA, miRTarBase mature

microRNAs (80):
hsa-miR-6763-5p hsa-miR-218-2-3p hsa-miR-186-5p hsa-miR-6864-3p hsa-miR-769-5p hsa-miR-6808-5p hsa-miR-4786-5p hsa-miR-6818-3p hsa-miR-3929 hsa-miR-335-5p hsa-miR-4314 hsa-miR-6778-3p hsa-miR-6883-5p hsa-miR-6836-3p hsa-miR-383-3p hsa-miR-4749-3p hsa-miR-7977 hsa-miR-4284 hsa-miR-4646-5p hsa-miR-6799-5p hsa-miR-1343-5p hsa-miR-6829-3p hsa-miR-665 hsa-miR-1827 hsa-miR-6785-5p
hsa-miR-3913-5p hsa-miR-3150a-3p hsa-miR-4478 hsa-miR-450a-1-3p hsa-miR-218-1-3p hsa-miR-619-5p hsa-miR-3180-5p hsa-miR-128-3p hsa-miR-6849-3p hsa-miR-3655 hsa-miR-3190-5p hsa-miR-8089 hsa-miR-216a-3p hsa-miR-4700-5p hsa-miR-8069 hsa-miR-887-5p hsa-miR-6893-5p hsa-miR-485-5p hsa-miR-4743-5p hsa-miR-525-5p hsa-miR-4728-5p hsa-miR-548s hsa-miR-6793-3p hsa-miR-6791-3p hsa-miR-2682-3p
hsa-miR-4731-5p hsa-miR-3175 hsa-miR-3192-5p hsa-miR-4452 hsa-miR-6506-5p hsa-miR-204-3p hsa-miR-3926 hsa-miR-5693 hsa-miR-3152-5p hsa-miR-940 hsa-miR-3672 hsa-miR-4667-5p hsa-miR-3681-3p hsa-miR-6781-3p hsa-miR-6513-5p hsa-miR-6877-3p hsa-miR-939-5p hsa-miR-5187-5p hsa-miR-7160-5p hsa-miR-6884-5p hsa-miR-1298-3p hsa-miR-520a-5p hsa-miR-7106-5p hsa-miR-3122 hsa-miR-4722-5p
hsa-miR-6825-5p hsa-miR-149-3p hsa-miR-4649-3p hsa-miR-24-3p hsa-miR-6819-3p
